cellular response to carbon dioxide
Mus musculus, Gene Ontology annotations

Any process that results in a change in state or activity of a cell (in terms of movement, secretion, enzyme production, gene expression, etc.) as a result of a carbon dioxide (CO2) stimulus.

Identifier: GO:0071244
Parent terms: is a response to carbon dioxide; is a cellular response to oxygen-containing compound
Aspect: biological process
Evidence codes: IBA biological aspect of ancestor; IEA electronic annotation; ISO sequence orthology

Genes annotated directly (2):
- Trpa1 (transient receptor potential cation channel, subfamily A, member 1): involved in, ISO; IEA
- Adcy10 (adenylate cyclase 10): involved in, IBA
